Organism: Aspergillus nidulans FGSC A4
Source: Gene Ontology annotations
Aspect: biological process
Evidence codes: IMP mutant phenotype

Genes annotated directly (1):
- ANIA_10456 (Ulp1 protease family protein): acts upstream of or within, IMP PMID:23408908

Further genes annotated to more specific terms (16):
- ANIA_00387 (deoxyribodipyrimidine photo-lyase PHR1)
- ANIA_00604 (UV-endonuclease UVE-1)
- ANIA_02969 (replication factor C subunit 2)
- ANIA_04272 (DNA repair protein RAD16)
- ANIA_04331 (DNA repair protein RAD10)
- ANIA_06300 (replication factor C subunit 5)
- ANIA_06303 (replication factor C subunit 1)
- ANIA_06517 (replication factor C subunit 4)
- ANIA_07308 (uncharacterized protein)
- ANIA_07325 (DNA-directed DNA polymerase delta POL3)
- atrA (protein kinase MEC1)
- fphA (protein fphA)
- imeB (protein imeB)
- lreA (GATA transcription factor LreA)
- rad14 (DNA repair protein RAD14)
- velB (protein velB)

GO term: response to light stimulus
Any process that results in a change in state or activity of a cell or an organism (in terms of movement, secretion, enzyme production, gene expression, etc.) as a result of a light stimulus, electromagnetic radiation of wavelengths classified as infrared, visible or ultraviolet light.
Identifier: GO:0009416
Parent terms: is a response to radiation
Child terms with annotated genes: response to UV (12); detection of light stimulus (1); response to blue light (2); response to red or far red light (1); photoperiodism (1); cellular response to light stimulus (16)
